Organism: Homo sapiens
Source: DSigDB
Evidence: ChEMBL activity

Targets (4):
- CYP2D6 (cytochrome P450 family 2 subfamily D member 6 (gene/pseudogene)): AC50 3981.07 nM; Potency 3981.1 nM
- DRD1 (dopamine receptor D1): Potency 1258.9 nM
- THPO (thrombopoietin): Potency 10000.0 nM
- TP53 (tumor protein p53): Potency 12589.3 nM

Compound: amoxapine
